NELF complex
Xenopus tropicalis, Gene Ontology annotations

A complex of five proteins, designated NELF-A, -B, -C, -D, and -E in human, that can physically associate with RNP polymerase II to induce transcriptional pausing.

Identifier: GO:0032021
Synonyms: negative elongation factor complex
Parent terms: is a transcription elongation factor complex
Aspect: cellular component
Evidence codes: IBA biological aspect of ancestor; IEA electronic annotation

Genes annotated directly (4):
- nelfa (negative elongation factor complex member A): part of, IBA
- nelfcd (negative elongation factor complex member C/D): part of, IBA
- nelfe (negative elongation factor complex member E): part of, IEA; IBA
- nelfb (negative elongation factor complex member B): part of, IBA
